hydrolase activity, hydrolyzing N-glycosyl compounds (GO:0016799)
Mus musculus, miEAA, GO Annotations indirect mature

microRNAs (33):
- mmu-miR-10a-5p
- mmu-miR-10b-5p
- mmu-miR-1195
- mmu-miR-1199-5p
- mmu-miR-139-5p
- mmu-miR-15a-5p
- mmu-miR-181a-5p
- mmu-miR-1970
- mmu-miR-290a-5p
- mmu-miR-292a-5p
- mmu-miR-298-5p
- mmu-miR-3059-5p
- mmu-miR-3082-5p
- mmu-miR-3089-5p
- mmu-miR-3090-3p
- mmu-miR-339-5p
- mmu-miR-340-5p
- mmu-miR-363-5p
- mmu-miR-466d-5p
- mmu-miR-466i-5p
- mmu-miR-466k
- mmu-miR-466l-5p
- mmu-miR-466n-5p
- mmu-miR-5135
- mmu-miR-592-5p
- mmu-miR-599
- mmu-miR-665-3p
- mmu-miR-669n
- mmu-miR-706
- mmu-miR-709
- mmu-miR-759
- mmu-miR-804
- mmu-miR-876-5p
